Organism: Homo sapiens
Source: Enrichr library Rare Diseases AutoRIF Gene Lists
Set type: genes associated with a disease
Resource: https://amp.pharm.mssm.edu/geneshot/

Genes (96):
- VEGFA (vascular endothelial growth factor A)
- CRYAA (crystallin alpha A)
- HSPB1 (heat shock protein family B (small) member 1)
- BOLL (boule RNA binding protein)
- C1QC (complement C1q C chain)
- RPE (ribulose-5-phosphate-3-epimerase)
- POLE (DNA polymerase epsilon, catalytic subunit)
- C1QA (complement C1q A chain)
- AGK (acylglycerol kinase)
- HAX1 (HCLS1 associated protein X-1)
- CRYGC (crystallin gamma C)
- PITX3 (paired like homeodomain 3)
- C1QB (complement C1q B chain)
- COQ9 (coenzyme Q9)
- GALT (galactose-1-phosphate uridylyltransferase)
- ATP2A2 (ATPase sarcoplasmic/endoplasmic reticulum Ca2+ transporting 2)
- HP (haptoglobin)
- PGD (phosphogluconate dehydrogenase)
- CLPB (ClpB family mitochondrial disaggregase)
- CYP4V2 (cytochrome P450 family 4 subfamily V member 2)
- CRYBB2 (crystallin beta B2)
- ACD (ACD shelterin complex subunit and telomerase recruitment factor)
- ARC (activity regulated cytoskeleton associated protein)
- VIT (vitrin)
- SARAF (store-operated calcium entry associated regulatory factor)
- GALK1 (galactokinase 1)
- FOXE3 (forkhead box E3)
- CRYBA4 (crystallin beta A4)
- CGA (glycoprotein hormones, alpha polypeptide)
- GPR161 (G protein-coupled receptor 161)
- HBD (hemoglobin subunit delta)
- CXCL12 (C-X-C motif chemokine ligand 12)
- CRYBA1 (crystallin beta A1)
- EPHA2 (EPH receptor A2)
- TRIM44 (TRIM family member 44)
- TYR (tyrosinase)
- CRYBB3 (crystallin beta B3)
- PAX7 (paired box 7)
- COIL (coilin)
- CAPZB (capping actin protein of muscle Z-line subunit beta)
- PVR (PVR cell adhesion molecule)
- GCNT2 (glucosaminyl (N-acetyl) transferase 2 (I blood group))
- TRIO (trio Rho guanine nucleotide exchange factor)
- NRAS (NRAS proto-oncogene, GTPase)
- LSS (lanosterol synthase)
- PAX6 (paired box 6)
- DCP2 (decapping mRNA 2)
- MAL (mal, T cell differentiation protein (MAL blood group))
- PIP (prolactin induced protein)
- GJA8 (gap junction protein alpha 8)
- ARID1B (AT-rich interaction domain 1B)
- MAF (MAF bZIP transcription factor)
- MYH9 (myosin heavy chain 9)
- ZBTB17 (zinc finger and BTB domain containing 17)
- FBXO42 (F-box protein 42)
- LIM2 (lens intrinsic membrane protein 2)
- TDRD7 (tudor domain containing 7)
- PITX2 (paired like homeodomain 2)
- OCRL (OCRL inositol polyphosphate-5-phosphatase)
- F2 (coagulation factor II, thrombin)
- EFHD2 (EF-hand domain family member D2)
- CCS (copper chaperone for superoxide dismutase)
- CRYGD (crystallin gamma D)
- ERG (ETS transcription factor ERG)
- MAFF (MAF bZIP transcription factor F)
- MIP (major intrinsic protein of lens fiber)
- HSPB7 (heat shock protein family B (small) member 7)
- REN (renin)
- FOXD3 (forkhead box D3)
- LY86 (lymphocyte antigen 86)
- ALDH4A1 (aldehyde dehydrogenase 4 family member A1)
- CYP1B1 (cytochrome P450 family 1 subfamily B member 1)
- FBLIM1 (filamin binding LIM protein 1)
- HMX1 (H6 family homeobox 1)
- HSF4 (heat shock transcription factor 4)
- FOXC1 (forkhead box C1)
- GJA3 (gap junction protein alpha 3)
- CRYAB (crystallin alpha B)
- GAN (gigaxonin)
- MOS (MOS proto-oncogene, serine/threonine kinase)
- MYC (MYC proto-oncogene, bHLH transcription factor)
- ACE (angiotensin I converting enzyme)
- FYCO1 (FYVE and coiled-coil domain autophagy adaptor 1)
- AGA (aspartylglucosaminidase)
- TF (transferrin)
- KIF11 (kinesin family member 11)
- EGF (epidermal growth factor)
- MFAP2 (microfibril associated protein 2)
- NF2 (NF2, moesin-ezrin-radixin like (MERLIN) tumor suppressor)
- ABO (ABO, alpha 1-3-N-acetylgalactosaminyltransferase and alpha 1-3-galactosyltransferase)
- UBC (ubiquitin C)
- FTL (ferritin light chain)
- CDH6 (cadherin 6)
- KCNJ13 (potassium inwardly rectifying channel subfamily J member 13)
- PALM (paralemmin)
- PIGA (phosphatidylinositol glycan anchor biosynthesis class A)

Gene set: Cataract total congenital
